Gene set: BT20
Species: Homo sapiens
Database: Harmonizome dataset CCLE Cell Line Gene Expression Profiles
Description: Human, Caucasian, breast, carcinoma cell line. Morphology: epithelial-like; species: human, Caucasian female 74 years old; tissue: breast; tumor: carcinoma. (BRENDA Tissue and Enzyme Source Ontology, BTO_0001466)
Set type: cell line
Association: gene-cell line associations by differential expression of gene across cell lines
Measurement: gene expression by microarray

High expression (364):
VGLL1, HSD17B1, ATP6V0D1, GATB, LRRC36, GRAMD2A, ABHD8, ARFIP1, SF3B3, TYW1, ACD, RIPOR1, TMEM170A, AP1G1, CENPN, ELMO3, KLHL36, TMEM167B, CLCC1, GDE1, GJA5, CHTF8, MAN1A2, CIRBP-AS1, FNDC7,
ITGB6, OR4N4, ARHGAP10, ATXN1L, ADAT1, IST1, CHML, C2CD2, DHX38, TRIM17, SDR42E1, PHKB, TMEM184C, SLC7A6, LONP2, MARVELD3, VAC14, PDSS2, ZNF597, GDAP2, DDX19A, CDYL2, BCAR1, UBE2A, LRRC4B,
MON1B, PHLPP2, CARD9, ZNF19, KARS1, MTSS2, RNF114, PSMD10, COG4, CDH5, BRAF, OAZ2, SMPD2, LOC442028, FAM174B, TSLIG2, ALOX15, ATG5, IRF3, TFG, GNAI3, SLC60A2, TMEM203, LOC400692, CHCHD2,
USP10, FTCD, MBTPS1, AP1G2, PRMT9, RNF217-AS1, TSEN34, CYB561D1, PAXX, ESRP2, TOR1A, SORT1, TRIM33, GSS, CAPN13, LOC727924, CIZ1, CCNB3, LY6S-AS1, FGGY, TPRN, RALGAPB, PRMT2, CAMK2G, PRSS27,
MED22, SULT2B1, MAEL, ZNF347, RHOC, MCM3AP, FMR1NB, ZNF77, EHMT1, UTP4, FGD3, TUBB4B, PTPA, FBXO24, CSDE1, LANCL2, ZNRF1, FHIP2B, PSMB10, DPH7, TEX38, MRPS17, GRHL1, TBC1D13, DNAJC5,
SYT12, GFOD2, LOC90246, FOXO3, SAPCD2, FAM120AOS, FAM225A, CHD3, ATMIN, LRG1, RBMX2, WARS2, FHIP1A, RTN4IP1, RBMS1, TALDO1, FRK, GFUS, GLYATL2, BPGM, EGFLAM, SIAH1, EIF5A, ADI1, DTNB,
ZBED5, TRIM68, MOV10, ZSWIM1, MRPL41, NDUFS6, DHRS2, ANAPC2, TCF25, RASGRF1, ZMYND19, MAG, CENPT, DYNLRB2, PXMP4, LOC100505942, WWOX, TRADD, MAP2K1, SKIL, SACK1D, TP53RK, ILDR1, CSNK1A1P1, LOC400099,
IVL, STAU1, PEX11A, TKT, PIAS4, PHKG1, INHBB, FHOD1, MOB1A, NICOL1, VPS52, SH3D19, UEVLD, MTHFSD, HOMER3, HDGF, ITGAE, S100A9, CASQ2, BPIFB6, AMPD2, SLC25A43, QSER1, OSER1, GGT6,
GOLGA2, CAPN14, RXRA, LOC286190, MSX2, EGFR, NELFB, MYOZ1, SULT1A2, LOC285095, CMC2, AIFM1, FIBCD1, AP2A2, STAG3L4, GRIN2D, SLC6A2, CMTR2, TFAP2C, PALM3, FAM110A, ADCY8, HTATSF1, MAGEC3, AHCYL1,
NR2F6, ADRA1B, ZER1, CIB2, ZNF695, ZDHHC12, NUSAP1, AUNIP, SHMT1, ALPP, HDHD3, PP12613, FLJ13224, KRT84, TRAV26-2, ARRDC1, IGFBP5, VPS26C, GKN1, PTGFRN, TAF13, DCLRE1B, RASGEF1A, CCT6A, SLC25A5,
GUCY2D, BABAM1, CHMP1A, FIG4, ARPIN, RHBDL2, PHAF1, ZNF778, YTHDF1, GBA3, IL13RA1, TRIP12, FLOT1, SLURP1, KLF8, NBEAL1, CPAMD8, C1QTNF6, FAM120A, ZMYND8, ANKFY1, TMPRSS13, RCAN1, NSMF, SAE1,
PAK4, NQO1, HR, ESYT2, INHA, DIRC3, C5orf22, CNNM4, PIH1D1, DGKQ, ACP1, ZNF75D, LONRF3, MYL7, MIR1915HG, ZBTB33, WNT7B, PASD1, IFT70B, ZNFX1, STEAP4, UGT1A6, ERCC2, ATP5PB, TAB2,
TREML3P, SEC61G, SUMO3, PSRC1, PRKCD, CCT5, CKLF, GRK6, SFT2D3, PADI3, SWI5, EMC6, GMEB2, H2AJ, DNAJB6, SH3GL1P2, NKRF, ALDH1L1, CENPA, RHO, SEPTIN12, CMTM1, WWP2, RAP2C, GPSM2,
ZSCAN12P1, GARIN1A, COTL1, SHC1, CRTAM, NELFA, MAP3K14, TLX3, ALDH3B2, PRPS1, CLIC3, CALM3, TSC22D3, ZFPM1, TH, CENPBD1P, G6PD, BRCC3, ACSBG1, PRC1, CPTP, SP7, PPP1R3D, TPRXL, AKR1B1,
ARHGAP35, DLX3, CYP4Z2P, USP5, TRPV6, CASP10, CD101, KLK5, KHDC3L, PSMD5, MB, CAMK2N2, MROH1, SULT1A1

Low expression (199):
RNASEH2B, SPATA1, TSPAN3, TMEM218, ANKRD46, NAP1L1, ZNF337, RPL23AP32, KRR1, CUTC, TMEM242, CHUK, ZNF775, ABCC4, DHRS7B, MARCHF5, CCDC59, PDCD4, METTL25, TRAK1, BUB3, IFI27L1, PDCD11, EDRF1, STRADA,
POTEKP, SLC38A9, ZC3H10, OSBPL8, ADH5, SNHG5, ANKRD30B, RLIG1, C10orf88, BBIP1, NT5DC2, ESD, RAB11FIP2, HSD17B4, TLX1, TRAF5, VEZF1, PYGB, PPP1R12A, PTP4A1, ZDHHC13, CSH1, CD320, BTAF1, REG3G,
CUEDC2, RPL23, MAPRE2, PCA3, POLI, IMPA1, ECHDC1, PIGH, DIMT1, PTCHD4, IFNA2, ESYT1, FBXO36, ZNF655, BLOC1S2, ZNF277, PM20D2, LOC100506368, SMNDC1, DCAKD, ABHD14A, BBS10, PLK3, SEPTIN11, TMEM258,
CCR7, ABRAXAS2, MAP7D2, HTR3B, TNKS, SHOC2, LRRC63, ATAD1, CIBAR1-DT, ENTPD6, CPLANE1, POLR3GL, C8orf76, C6orf163, KLRB1, FRA10AC1, RHBDD1, CEP290, GPBP1, TIAL1, ZCWPW2, CLHC1, PLEKHG7, PPRC1, IDI2-AS1,
EEF1AKMT2, BLMH, ASIC1, LOC100506325, MTMR9, KLHL2, POGLUT1, UBE3D, SLF2, BTN2A2, DMTF1, SRMS, ACSL3, H3C3, WDR11, UGT2A3, CCL7, LOC401176, LARS1, HSPA9, PCNX4, TCTN3, CYP2U1, ICOS, ME3,
CD2, RNF139, AADAT, NOC3L, PPP2R2A, SESN2, SCARNA17, LINGO2, MIR99AHG, EIF2A, ATP6V0B, RMC1, NCALD, GLDC, PFKM, DRICH1, TRUB1, CCNJ, THNSL1, SLC39A6, PLPP1, ASNS, CYP17A1, FAM114A2, RWDD3,
ZDHHC15, SDHAF4, GBF1, TTI2, OGA, IGBP1, GPM6B, INPP5F, CDK17, MTHFD2L, RMDN1, EIF1AX, ZNF776, PSMG4, LYRM7, ARB2A, ZDHHC6, ZMYND12, CRYZ, SPCS2, MOCS2, LOC100506530, MTMR1, RABGGTB, IFNGR2,
CHIC1, RBCK1, SCCPDH, EXOSC1, LRRC17, NUDT19, BPHL, DHX29, KYAT3, KHDC1, CHMP2A, FAM24A, LOC100505841, HCAR1, DPH5, BBS5, LOC100130992, TFB1M, PRDX3, GLA, LOC257396, NSMCE4A, DISP1, IFNG
